K-00546
Homo sapiens, Probes & Drugs

Targets (37):
- CAMK2G (calcium/calmodulin dependent protein kinase II gamma): biochemical pActivity 5.05
- CCNB1 (cyclin B1): biochemical pActivity 9.22
- CAMK2D (calcium/calmodulin dependent protein kinase II delta): biochemical pActivity 5.05
- CSNK1G1 (casein kinase 1 gamma 1): biochemical pActivity 5.55
- CDK1 (cyclin dependent kinase 1): inhibitor; biochemical pActivity 9.22
- PRKACA (protein kinase cAMP-activated catalytic subunit alpha): biochemical pActivity 5.28
- CCNB3 (cyclin B3): biochemical pActivity 9.22
- CCNT1 (cyclin T1): cellular pActivity 7.52
- GSK3B (glycogen synthase kinase 3 beta): biochemical pActivity 6.76
- MAPK3 (mitogen-activated protein kinase 3): biochemical pActivity 6.0
- GSK3A (glycogen synthase kinase 3 alpha): biochemical pActivity 6.85
- CAMK2B (calcium/calmodulin dependent protein kinase II beta): biochemical pActivity 5.05
- MNAT1 (MNAT1 component of CDK activating kinase): cellular pActivity 7.18
- KDR (kinase insert domain receptor): biochemical pActivity 7.5
- CSNK1G2 (casein kinase 1 gamma 2): biochemical pActivity 5.55
- PDGFRB (platelet derived growth factor receptor beta): biochemical pActivity 5.8
- CDK5 (cyclin dependent kinase 5): cellular pActivity 9.7
- CAMK2A (calcium/calmodulin dependent protein kinase II alpha): biochemical pActivity 5.05
- MAPK1 (mitogen-activated protein kinase 1): biochemical pActivity 6.0
- CDK9 (cyclin dependent kinase 9): cellular pActivity 7.52
- CCND1 (cyclin D1): cellular pActivity 7.23
- CLK1 (CDC like kinase 1): biochemical pActivity 8.05
- CDK7 (cyclin dependent kinase 7): cellular pActivity 7.18
- FLT1 (fms related receptor tyrosine kinase 1): inhibitor; biochemical pActivity 7.49
- CCNB2 (cyclin B2): biochemical pActivity 9.22
- CCNA2 (cyclin A2): biochemical pActivity 9.3
- CCNA1 (cyclin A1): biochemical pActivity 9.3
- CDK5R1 (cyclin dependent kinase 5 regulatory subunit 1): cellular pActivity 9.7
- CCNH (cyclin H): cellular pActivity 7.18
- CDK4 (cyclin dependent kinase 4): cellular pActivity 7.23
- CLK3 (CDC like kinase 3): biochemical pActivity 7.54
- CCNE1 (cyclin E1): cellular pActivity 8.52
- CSNK1E (casein kinase 1 epsilon): biochemical pActivity 5.55
- CDK2 (cyclin dependent kinase 2): biochemical pActivity 9.3
- CSNK1A1 (casein kinase 1 alpha 1): biochemical pActivity 5.55
- EIF2AK2 (eukaryotic translation initiation factor 2 alpha kinase 2): biochemical pActivity 5.8
- CSNK1D (casein kinase 1 delta): biochemical pActivity 5.55
